Disease: pulmonary valve stenosis
Species: Homo sapiens
Database: Rat Genome Database disease ontology annotations
Description: The pathologic narrowing of the orifice of the PULMONARY VALVE. This lesion restricts blood outflow from the RIGHT VENTRICLE to the PULMONARY ARTERY. When the trileaflet valve is fused into an imperforate membrane, the blockage is complete.
Identifier: DOID:6420
Synonyms: Pulmonary Stenose; pulmonary stenoses; Pulmonary Stenosis; Pulmonary Valve Stenoses; Pulmonic Stenoses; pulmonic stenosis
Parent terms: is a pulmonary valve disease; is a Ventricular Outflow Obstruction
Child terms with annotated genes: Watson syndrome (1); Noonan syndrome with multiple lentigines (6); tetralogy of Fallot (71); Retinal Arterial Macroaneurysm with Supravalvular Pulmonic Stenosis (1); Keutel Syndrome (1)
Evidence codes: IAGP association of genotype and phenotype

Genes annotated directly (47):
- KDM6B (lysine demethylase 6B): IAGP from ClinVar PMID:25741868
- PIK3CA (phosphatidylinositol-4,5-bisphosphate 3-kinase catalytic subunit alpha): IAGP from ClinVar PMID:25741868
- CREBBP (CREB binding lysine acetyltransferase): IAGP from ClinVar; IAGP from ClinVar PMID:25741868
- LZTR1 (leucine zipper like post translational regulator 1): IAGP from ClinVar PMID:24362817; IAGP from ClinVar PMID:25741868
- GATA4 (GATA binding protein 4): IAGP from ClinVar PMID:18055909
- GNB1 (G protein subunit beta 1): IAGP from ClinVar PMID:25741868
- SHOC2 (SHOC2 leucine rich repeat scaffold protein): IAGP from ClinVar PMID:22670144
- TMCO1 (transmembrane and coiled-coil domains 1): IAGP from ClinVar PMID:25741868
- FAS (Fas cell surface death receptor): IAGP from ClinVar PMID:28492532
- KRAS (KRas proto-oncogene, GTPase): IAGP from ClinVar PMID:16474405; IAGP from ClinVar PMID:17056636
- STEEP1 (STING1 ER exit protein 1): IAGP from ClinVar PMID:25741868
- USP9X (ubiquitin specific peptidase 9 X-linked): IAGP from ClinVar PMID:25741868
- PPP1CB (protein phosphatase 1 catalytic subunit beta): IAGP from ClinVar PMID:25741868
- NONO (non-POU domain containing octamer binding): IAGP from ClinVar PMID:31883306
- WBP11 (WW domain binding protein 11): IAGP from ClinVar PMID:25741868
- FLNA (filamin A): IAGP from ClinVar PMID:23032111; IAGP from ClinVar PMID:25741868
- RRAS2 (RAS related 2): IAGP from ClinVar PMID:25741868
- SMC3 (structural maintenance of chromosomes 3): IAGP from ClinVar PMID:25741868
- MYO15A (myosin XVA): IAGP from ClinVar PMID:21917145
- SCN2A (sodium voltage-gated channel alpha subunit 2): IAGP from ClinVar PMID:25741868
- ANKRD11 (ankyrin repeat domain 11): IAGP from ClinVar PMID:28492532
- SH3BP4 (SH3 domain binding protein 4): IAGP from ClinVar PMID:25741868
- SALL1 (spalt like transcription factor 1): IAGP from ClinVar PMID:28492532
- FOXP3 (forkhead box P3): IAGP from ClinVar PMID:28492532
- IMPDH2 (inosine monophosphate dehydrogenase 2): IAGP from ClinVar PMID:25741868
- SOS1 (SOS Ras/Rac guanine nucleotide exchange factor 1): IAGP from ClinVar; IAGP from ClinVar PMID:16267129; IAGP from ClinVar PMID:17143282; 3 more
- ASXL1 (ASXL transcriptional regulator 1): IAGP from ClinVar PMID:25741868
- NAA15 (N-alpha-acetyltransferase 15, NatA auxiliary subunit): IAGP from ClinVar PMID:25741868
- BRAF (B-Raf proto-oncogene, serine/threonine kinase): IAGP from ClinVar PMID:16439621
- GATA6 (GATA binding protein 6): IAGP from ClinVar PMID:25741868
- COL3A1 (collagen type III alpha 1 chain): IAGP from ClinVar PMID:25741868
- SETD5 (SET domain containing 5): IAGP from ClinVar; IAGP from ClinVar PMID:25741868
- FBN1 (fibrillin 1): IAGP from ClinVar PMID:21683322
- MYH11 (myosin heavy chain 11): IAGP from ClinVar PMID:25741868
- PTPN11 (protein tyrosine phosphatase non-receptor type 11): IAGP from ClinVar; IAGP from ClinVar PMID:11704759; IAGP from ClinVar PMID:11992261; 3 more
- HCFC1 (host cell factor C1): IAGP from ClinVar PMID:28492532
- DNAH5 (dynein axonemal heavy chain 5): IAGP from ClinVar PMID:11788826
- ZNF526 (zinc finger protein 526): IAGP from ClinVar PMID:25741868
- CDK13 (cyclin dependent kinase 13): IAGP from ClinVar PMID:25741868
- COL11A1 (collagen type XI alpha 1 chain): IAGP from ClinVar PMID:16199547
- PIGQ (phosphatidylinositol glycan anchor biosynthesis class Q): IAGP from ClinVar PMID:16199547
- TGFBI (transforming growth factor beta induced): IAGP from ClinVar PMID:11923233
- RIT1 (Ras like without CAAX 1): IAGP from ClinVar PMID:23791108; IAGP from ClinVar PMID:25049390
- TGFB3 (transforming growth factor beta 3): IAGP from ClinVar PMID:25741868
- CCDC186 (coiled-coil domain containing 186): IAGP from ClinVar PMID:33259146
- NOTCH2 (notch receptor 2): IAGP from ClinVar PMID:16773578
- NSD1 (nuclear receptor binding SET domain protein 1): IAGP from ClinVar PMID:15742365

Genes annotated directly: IAGP from ClinVar (14):
ARID1A, BPTF, CHD7, CIC, DNAH6, EP300, PPP1R13L, PQBP1, PUF60, RAF1, SCN8A, SOX5, TGDS, TTI2

Further genes annotated to more specific terms (68):
ACTN2 GATA5 NF1 CHD8 HEY2 KIF1A FOXC2 FOXC1 DOCK1 TPM1 GJA5 MT-CO3 MTHFR ITSN1 CITED2 TBX1 MGP HIRA MED13L ZFPM2 KDR NKX2-5 MT-CO2 HDAC2 MYBPC3
PTEN NTF3 EPHB4 MAP2K2 ZMYM2 NOTCH1 CFC1B HAND2 IRX4 NIPBL FGF8 CTNNB1 BMP10 SMARCA4 IGFBP7 GDF1 MTHFD1 NRP1 JAG1 EPHA2 KDM1A FLT4 TBX20 FOXH1 MT-CO1
OVOL2 CRELD1 PMS2 TAF1 ROBO1 GJA1 CAMK2A MKS1 PHC1 AMOTL1 BMP7 SLC39A14 KAT7 APOB INVS KMT2D FLNC MAP3K7
